# central nervous system lymphoma

Organism: Homo sapiens
Source: Harmonizome dataset DISEASES Text-mining Gene-Disease Association Evidence Scores
Set type: disease
Association: gene-disease associations from automated text-mining of biomedical literature
Measurement: association by text-mining

A hematologic cancer that has_material_basis_in lymphoma located_in central nervous system. (Human Disease Ontology, DOID_3234)

Genes (93):
- MTX3 (metaxin 3)
- BCL6 (BCL6 transcription repressor)
- CD4 (CD4 molecule)
- TBL1XR1 (TBL1X/Y related 1)
- PTPRK (protein tyrosine phosphatase receptor type K)
- SMUG1 (single-strand-selective monofunctional uracil-DNA glycosylase 1)
- PDLIM7 (PDZ and LIM domain 7)
- NPFFR2 (neuropeptide FF receptor 2)
- FDCSP (follicular dendritic cell secreted protein)
- FNDC1 (fibronectin type III domain containing 1)
- IRF4 (interferon regulatory factor 4)
- EMCN (endomucin)
- MED25 (mediator complex subunit 25)
- IL10 (interleukin 10)
- IVL (involucrin)
- FOXP1 (forkhead box P1)
- OR5K2 (olfactory receptor family 5 subfamily K member 2)
- COL12A1 (collagen type XII alpha 1 chain)
- DOCK5 (dedicator of cytokinesis 5)
- MTR (5-methyltetrahydrofolate-homocysteine methyltransferase)
- MIR21 (microRNA 21)
- CARD11 (caspase recruitment domain family member 11)
- MALT1 (MALT1 paracaspase)
- DNMT3B (DNA methyltransferase 3 beta)
- CT45A1 (cancer/testis antigen family 45 member A1)
- SLC5A7 (solute carrier family 5 member 7)
- PRDM1 (PR/SET domain 1)
- MKNK1 (MAPK interacting serine/threonine kinase 1)
- SCGN (secretagogin, EF-hand calcium binding protein)
- FXYD3 (FXYD domain containing ion transport regulator 3)
- CXCL13 (C-X-C motif chemokine ligand 13)
- CXCR5 (C-X-C motif chemokine receptor 5)
- GCSAM (germinal center associated signaling and motility)
- STAT6 (signal transducer and activator of transcription 6)
- MTX1 (metaxin 1)
- CD27 (CD27 molecule)
- CARTPT (CART prepropeptide)
- TCN2 (transcobalamin 2)
- PAX5 (paired box 5)
- MIR15B (microRNA 15b)
- MYD88 (MYD88 innate immune signal transduction adaptor)
- PTPRC (protein tyrosine phosphatase receptor type C)
- HDGF (heparin binding growth factor)
- OSMR (oncostatin M receptor)
- DOCK8 (dedicator of cytokinesis 8)
- ABCG2 (ATP binding cassette subfamily G member 2 (JR blood group))
- ERAS (ES cell expressed Ras)
- IL2 (interleukin 2)
- MGMT (O-6-methylguanine-DNA methyltransferase)
- GPR15 (G protein-coupled receptor 15)
- AVP (arginine vasopressin)
- LMO2 (LIM domain only 2)
- TIA1 (TIA1 cytotoxic granule associated RNA binding protein)
- XBP1 (X-box binding protein 1)
- CD274 (CD274 molecule)
- FAXDC2 (fatty acid hydroxylase domain containing 2)
- CXCL12 (C-X-C motif chemokine ligand 12)
- TNFRSF8 (TNF receptor superfamily member 8)
- CD79B (CD79b molecule)
- TNFRSF13C (TNF receptor superfamily member 13C)
- SYNE1 (spectrin repeat containing nuclear envelope protein 1)
- MRI1 (methylthioribose-1-phosphate isomerase 1)
- NCAM1 (neural cell adhesion molecule 1)
- IGLV7-43 (immunoglobulin lambda variable 7-43)
- EBF1 (EBF transcription factor 1)
- MTHFR (methylenetetrahydrofolate reductase)
- JMJD6 (jumonji domain containing 6, arginine demethylase and lysine hydroxylase)
- MIR222 (microRNA 222)
- DPYSL5 (dihydropyrimidinase like 5)
- HDAC9 (histone deacetylase 9)
- RNASE1 (ribonuclease A family member 1, pancreatic)
- TOX (thymocyte selection associated high mobility group box)
- TNFSF13B (TNF superfamily member 13b)
- IGHV4-39 (immunoglobulin heavy variable 4-39)
- CDKN2A (cyclin dependent kinase inhibitor 2A)
- DHFR (dihydrofolate reductase)
- IRF7 (interferon regulatory factor 7)
- PIK3CG (phosphatidylinositol-4,5-bisphosphate 3-kinase catalytic subunit gamma)
- IGHV3-9 (immunoglobulin heavy variable 3-9)
- ITGB1 (integrin subunit beta 1)
- ABCC4 (ATP binding cassette subfamily C member 4 (PEL blood group))
- PHYH (phytanoyl-CoA 2-hydroxylase)
- MIR223 (microRNA 223)
- RBPJ (recombination signal binding protein for immunoglobulin kappa J region)
- TNFAIP3 (TNF alpha induced protein 3)
- CST7 (cystatin F)
- PAX2 (paired box 2)
- CCL19 (C-C motif chemokine ligand 19)
- TP53 (tumor protein p53)
- PNMA2 (PNMA family member 2)
- MIR17 (microRNA 17)
- SLC2A1 (solute carrier family 2 member 1)
- EIF4E (eukaryotic translation initiation factor 4E)
